Organism: Homo sapiens
Source: Harmonizome dataset GeneRIF Biological Term Annotations
Set type: biological term
Association: gene-biological term associations from literature-supported statements describing functions of genes
Measurement: association by literature curation

Genes (20):
- ADIPOR1 (adiponectin receptor 1)
- ADRB2 (adrenoceptor beta 2)
- APOC3 (apolipoprotein C3)
- COMT (catechol-O-methyltransferase)
- CX3CL1 (C-X3-C motif chemokine ligand 1)
- CXCL8 (C-X-C motif chemokine ligand 8)
- DRD2 (dopamine receptor D2)
- HSD11B1 (hydroxysteroid 11-beta dehydrogenase 1)
- HSD11B2 (hydroxysteroid 11-beta dehydrogenase 2)
- IGF1 (insulin like growth factor 1)
- IGFBP1 (insulin like growth factor binding protein 1)
- IGFBP3 (insulin like growth factor binding protein 3)
- IL10 (interleukin 10)
- IL6 (interleukin 6)
- NFKB1 (nuclear factor kappa B subunit 1)
- NOS2 (nitric oxide synthase 2)
- SLC6A4 (solute carrier family 6 member 4)
- SOCS1 (suppressor of cytokine signaling 1)
- SOCS3 (suppressor of cytokine signaling 3)
- UCP3 (uncoupling protein 3)

Gene list: moderatesevere
